Gene list: PMC7471622-mmc5.xlsx-down Wih Age NB adult-Table S5 Related To Figure 1D Lists Of Genesets Gene Categories That Were Found Up And Down Regulated During Beta Cell Maturation
Species: Homo sapiens
Database: Enrichr library Rummagene signatures
Study: PMC7471622
Set type: gene sets mined from supplementary tables of open-access papers
Resource: https://rummagene.com/

Labelled up (51):
- ATP5F1A (ATP synthase F1 subunit alpha)
- ATP5MC1 (ATP synthase membrane subunit c locus 1)
- ATP5MC3 (ATP synthase membrane subunit c locus 3)
- ATP5PO (ATP synthase peripheral stalk subunit OSCP)
- ATP6V1E1 (ATPase H+ transporting V1 subunit E1)
- ATP6V1F (ATPase H+ transporting V1 subunit F)
- BAD (BCL2 associated agonist of cell death)
- COX10 (cytochrome c oxidase assembly factor heme A:farnesyltransferase COX10)
- COX15 (cytochrome c oxidase assembly factor COX15)
- COX17 (cytochrome c oxidase copper chaperone COX17)
- COX4I1 (cytochrome c oxidase subunit 4I1)
- COX6A1 (cytochrome c oxidase subunit 6A1)
- COX7A1 (cytochrome c oxidase subunit 7A1)
- COX7A2 (cytochrome c oxidase subunit 7A2)
- COX7A2P2 (cytochrome c oxidase subunit 7A2 pseudogene 2)
- COX8A (cytochrome c oxidase subunit 8A)
- FABP5 (fatty acid binding protein 5)
- FABP5P3 (fatty acid binding protein 5 pseudogene 3)
- FAU (FAU ubiquitin like and ribosomal protein S30 fusion)
- NDUFA1 (NADH:ubiquinone oxidoreductase subunit A1)
- NDUFA11 (NADH:ubiquinone oxidoreductase subunit A11)
- NDUFA2 (NADH:ubiquinone oxidoreductase subunit A2)
- NDUFA7 (NADH:ubiquinone oxidoreductase subunit A7)
- NDUFAB1 (NADH:ubiquinone oxidoreductase subunit AB1)
- NDUFB2 (NADH:ubiquinone oxidoreductase subunit B2)
- NDUFB7 (NADH:ubiquinone oxidoreductase subunit B7)
- NDUFB8 (NADH:ubiquinone oxidoreductase subunit B8)
- NDUFB9 (NADH:ubiquinone oxidoreductase subunit B9)
- NDUFS4 (NADH:ubiquinone oxidoreductase subunit S4)
- NDUFS8 (NADH:ubiquinone oxidoreductase core subunit S8)
- NDUFV2 (NADH:ubiquinone oxidoreductase core subunit V2)
- PSMA6 (proteasome 20S subunit alpha 6)
- PSMB3 (proteasome 20S subunit beta 3)
- PSMB6 (proteasome 20S subunit beta 6)
- PSMC4 (proteasome 26S subunit, ATPase 4)
- PSMD8 (proteasome 26S subunit, non-ATPase 8)
- PSME2 (proteasome activator subunit 2)
- PTGS2 (prostaglandin-endoperoxide synthase 2)
- RICTOR (RPTOR independent companion of MTOR complex 2)
- RPL10A (ribosomal protein L10a)
- RPL28 (ribosomal protein L28)
- RPL38 (ribosomal protein L38)
- RPLP2 (ribosomal protein lateral stalk subunit P2)
- RPS13 (ribosomal protein S13)
- RPS15 (ribosomal protein S15)
- RPS19 (ribosomal protein S19)
- RPS24 (ribosomal protein S24)
- RPS5 (ribosomal protein S5)
- TCIRG1 (T cell immune regulator 1, ATPase H+ transporting V0 subunit a3)
- UQCR11 (ubiquinol-cytochrome c reductase, complex III subunit XI)
- UQCRQ (ubiquinol-cytochrome c reductase complex III subunit VII)
